metal-dependent deubiquitinase activity
Macaca mulatta, Gene Ontology annotations

An metal-dependent isopeptidase activity that cleaves ubiquitin from a target protein to which it is conjugated.

Identifier: GO:0140492
Synonyms: metal-dependent ubiquitin-like hydrolase activity; metal-dependent ubiquitinyl-like hydrolase activity
Parent terms: is a metallopeptidase activity; is a deubiquitinase activity
Aspect: molecular function
Evidence codes: IBA biological aspect of ancestor; IEA electronic annotation

Genes annotated directly (1):
- EIF3H (eukaryotic translation initiation factor 3 subunit H): enables, IEA; IBA

Genes annotated directly: enables, IBA; IEA (4):
- BRCC3 (BRCA1/BRCA2-containing complex subunit 3)
- COPS5 (COP9 signalosome subunit 5)
- EIF3F (eukaryotic translation initiation factor 3 subunit F)
- PSMD14 (proteasome 26S subunit, non-ATPase 14)

Genes annotated directly: enables, IEA (4):
STAMBPL1, STAMBP, MYSM1, MPND
